Organism: Mus musculus
Source: miEAA, miRWalk GO mature

microRNAs (4):
mmu-miR-149-5p mmu-miR-16-5p mmu-miR-1a-3p mmu-miR-31-5p

microRNA set: GO0071157 negative regulation of cell cycle arrest
